methionine adenosyltransferase activity (GO:0004478)
Mus musculus, miEAA, GO Annotations indirect mature

microRNAs (6):
mmu-miR-335-3p, mmu-miR-541-5p, mmu-miR-26a-5p, mmu-miR-484, mmu-miR-344g-5p, mmu-miR-511-5p
